Organism: Homo sapiens
Source: Rat Genome Database disease ontology annotations
Evidence codes: IAGP association of genotype and phenotype; ISS sequence or structural similarity

Genes annotated directly (7):
- CPAP (centrosome assembly and centriole elongation protein): ISS from MouseDO
- CEP152 (centrosomal protein 152): IAGP from ClinVar PMID:21131973
- ATRIP (ATR interacting protein): ISS from MouseDO
- CDK5RAP2 (CDK5 regulatory subunit associated protein 2): IAGP PMID:26436113
- NIN (ninein): IAGP from ClinVar PMID:28492532
- CEP63 (centrosomal protein 63): ISS from MouseDO
- ATR (ATR checkpoint kinase): IAGP from ClinVar PMID:25741868; ISS from MouseDO

Further genes annotated to more specific terms (6):
CEP295 DNA2 NSMCE2 PCNT RBBP8 TRAIP

Disease: Seckel syndrome
A syndrome characterized by intrauterine growth retardation and postnatal dwarfism with microcephaly and intellectual disability.
Identifier: DOID:0050569
Synonyms: bird-headed dwarfism; Harper's syndrome; microcephalic primordial dwarfism; SCKL; Virchow-Seckel dwarfism
Parent terms: is a autosomal recessive disease; is a syndrome; is a Multiple Abnormalities
Child terms with annotated genes: Seckel syndrome 9 (1); Seckel syndrome 6 (1); Seckel syndrome 1 (3); Seckel syndrome 10 (1); Seckel syndrome 8 (1); Seckel syndrome 4 (1); Seckel syndrome 7 (1); Seckel syndrome 5 (1); Seckel syndrome 2 (2); Seckel syndrome 11 (1)
